# PCM1

Organism: Homo sapiens
Source: miEAA, NPInter mature

microRNAs (10):
hsa-miR-16-2-3p, hsa-miR-200c-3p, hsa-miR-200b-3p, hsa-miR-33a-3p, hsa-miR-429, hsa-miR-670-5p, hsa-miR-4282, hsa-miR-1251-5p, hsa-miR-137-3p, hsa-miR-570-3p
